primary immunodeficiency disease
Saccharomyces cerevisiae S288C, Alliance of Genome Resources disease annotations

An immune system disease that results when one or more essential parts of the immune system is missing or not working properly at birth due to a genetic mutation.

Identifier: DOID:612
Synonyms: antibody deficiency syndrome; antibody deficiency syndromes; hypoimmunity; immune deficiency disorder; immunodeficiency syndrome; immunological deficiency syndrome
Parent terms: is a syndrome; is a immune system disease
Child terms with annotated genes: autoinflammatory disease (22); immunodeficiency 113 (1); lymphoproliferative syndrome (103); Griscelli syndrome (2); immunodeficiency 80 (1); immunodeficiency 85 (1); immunodeficiency 95 (1); immunodeficiency 96 (1); immunodeficiency 101 (1); immunodeficiency 118 (1); autoinflammation, antibody deficiency, and immune dysregulation syndrome (1); sideroblastic anemia with B-cell immunodeficiency, periodic fevers, and developmental delay (1); NK cell deficiency (1); polymyositis (2); autoimmune interstitial lung, joint, and kidney disease (1); immunodeficiency-centromeric instability-facial anomalies syndrome (1); Fanconi-like syndrome (1); immunodeficiency 21 (3); combined immunodeficiency (25); primary biliary cholangitis (16); ataxia telangiectasia (10); Behcet's disease (10); temporal arteritis (2); B cell deficiency (10); phagocyte bactericidal dysfunction (6); mixed connective tissue disease (3); human immunodeficiency virus infectious disease (8); lymphopenia (4); reactive arthritis (1); ankylosing spondylitis (5); rheumatoid arthritis (29); ulcerative colitis (15); psoriasis (9); Deltaretrovirus Infections (1); psoriatic arthritis (1); type 1 diabetes mellitus (31)
Evidence codes: IEA electronic annotation

Associated genes (9):
- CDC9 (DNA ligase (ATP) CDC9): implicated via orthology, IEA based on LIG1 (Hsa)
- OST3 (dolichyl-diphosphooligosaccharide--protein glycotransferase OST3): implicated via orthology, IEA based on Magt1 (Mmu)
- OST6 (dolichyl-diphosphooligosaccharide--protein glycotransferase): implicated via orthology, IEA based on Magt1 (Mmu)
- POL2 (DNA polymerase epsilon catalytic subunit): implicated via orthology, IEA based on POLE (Hsa)
- PRI1 (DNA primase subunit PRI1): implicated via orthology, IEA based on PRIM1 (Hsa)
- RGD2 (GTPase-activating protein RGD2): implicated via orthology, IEA based on FCHO1 (Hsa)
- RPS0A (40S ribosomal protein uS2 RPS0A): implicated via orthology, IEA based on RPSA (Hsa)
- RPS0B (40S ribosomal protein uS2 RPS0B): implicated via orthology, IEA based on RPSA (Hsa)
- SYP1 (Syp1p): implicated via orthology, IEA based on FCHO1 (Hsa)

Further genes annotated to more specific terms (219):
PEP4, DNL4, SMF3, RAD57, MSN5, FOL2, CAK1, PRE2, TPP1, NUP116, TIS11, YJR096W, MAD1, AIM14, BEM1, HSP82, KAR2, DCK1, RPC34, TSR1, MET12, ERG24, SNP1, CCA1, ADD66,
RPL10, GRE3, GSP1, HOS2, PGI1, POL3, RAD10, CPR1, BPT1, HDA1, LHS1, MRL1, GZF3, SSA3, PTP1, ALA1, VMA21, HSP60, YPR003C, POL30, HSC82, FRE5, BCK1, BNA2, VRP1,
TDH3, MCM1, HRD1, GSP2, CTH1, RPL11B, CBF5, SSE2, TDH2, YKU80, MRE11, NUP2, DIS3, FRE1, NSR1, PAH1, PTP3, STE4, TRE2, TMN2, SLX1, PUP1, RAD3, RRP4, MCM4,
GLR1, ACS1, LCB2, ADP1, NOP13, ECO1, ZWF1, ULP1, ESBP6, MIS1, MLH2, GCY1, RLI1, COP1, HHO1, MYO4, AQY1, DOT1, SPT15, GGA2, UNG1, MET13, GTR2, IRC5, RDH54,
CYC8, ECM10, SSA4, PKC1, LTP1, PRE4, SME1, LAS17, PNP1, CRN1, VMA2, CTT1, UMP1, ARC40, GLT1, TMA20, TEP1, JHD1, AQY3, GTT2, SSA1, SSE1, CTS2, GLK1, TDH1,
YCF1, SET2, EST2, CUP9, ALD3, NSP1, ECM14, HMS1, HXK1, TEL1, GAT1, URA8, PLC1, YPR1, JHD2, AAH1, ALD4, PRE3, HAM1, HMX1, TOP2, PHO85, ADK1, FRE7, ALD6,
CTA1, SUB2, NMA111, YPK3, RAD54, GCN5, SSC1, CPR3, TSC11, YKE4, BIG1, ADE3, RPS15, VPS70, MEC1, NUP145, ECM5, RPL11A, SSH1, HXK2, MPH1, ARC15, LTE1, NUP100, ALD5,
NGK1, ACS2, FRE8, MHT1, SMB1, APS1, SMF2, BDF1, PCM1, MCM10, PSF1, DFR1, RPL5, STE6, CDC21, BDF2, SEC61, HRD3, PHO8, EMP70, EMI2, URA7, ARC19, ADK2, SSA2,
BPH1, BAS1, RPD3, DAL80, SOD2, ALD2, SEC21, UTP4, ERG12, GLC7, TYE7, FPS1, SMF1, RHO1, TSC10, SOD1, MYO2, PDC2, YHC1
